ZNF221 (zinc finger protein 221)
Homo sapiens, ChEA3 tissue library, lung

Content: genes co-expressed with the factor in samples of this tissue

Co-expressed genes (300):
GTF2E1, ZNF112, RAD51B, PMS2, AFG2A, NUP43, ZSCAN23, CHM, ORC3, SUV39H2, RP5-874C20.8, DCUN1D4, RP11-849H4.2, FANCB, TTC23, ZNF695, TEX10, GINS4, ZMYM1, LNP1, ZFP37, SRFBP1, POLQ, NUP155, ZKSCAN5,
CEP295, OTUD6B, ZNF594, MTBP, POMK, ZNF229, MIX23P1, INTS4, KHDC1, TRIM37, PPAT, ATP6V0CP3, COG8, CCDC150, MRPS30, RP11-730G20.2, ZCCHC4, MRPL30, UTP15, AP3S2, KRABD2, GART, WDR3, OR52E2, MSH5,
CTD-2206N4.4, IGF2BP3, CCR10, NOL11, ZNF280C, PRKDC, MNAT1, CEP97, H2BC15, HEATR6, LARS2, RNGTT, DNAH14, SUGP1, RMND1, AC027612.6, RPSAP3, KNL1, ATXN7L2, RTTN, ZNF543, ST7L, POLH, ST13P11, EDRF1,
TAF2, DDX20, POFUT3, ANAPC1, DDX18, ZNF418, GSTCD, AK6P1, EXOSC2, NCOR1, RP11-506H20.2, DNAJC24, CCDC142, PCDHGA11, DBF4B, ZNF879, SS18L2P1, KLHL25, PMS2P4, WNK3, NOM1, ZNF45, MTCYBP13, AUNIP, ZNF544,
RP11-416N13.1, SUZ12, RP11-803A13.1, BRIP1, ARMH4, RBM15, BUB1, RP11-702C7.2, ADGRF3, XRCC2, NAA25, PRELID3A, RPS6KB2, DBF4, CTAGE9, ZNF132, RNF216, H2BC7, SRBD1, ZNF724, MCM10, MTCO1P54, WDR36, WRAP53, WDR12,
ERCC6L2, KIF4B, COX10, CNPY4, ZNF283, EXOSC3, HELLS, DHX57, ZNF627, XYLB, ZNHIT6, RAD51AP1, LCORL, POLR1B, H2BC13, SRRM1P2, CDCA2, DIAPH3, LIN54, POLR2D, H2BC8, DHX37, ZCCHC9, ZNF772, THOC5,
ZNF569, CEP152, UGGT2, GUSBP1, YIPF5, COA7, USP37, TEX44, PCDHGA3, CCDC38, GPX8, RP11-474G23.1, RP11-80H5.5, RRP7BP, GTPBP10, AC141586.5, ZZZ3, DNAJC28, MELK, CDCA3, GUF1, BRCA2, LLPH, TROAP, CCDC138,
ANLN, RFC5, MTERF1, POLR2B, ZNF286A, PUS7, RP11-77K12.1, SFXN5, H2BC18, NBR2, NOL9, LRPPRC, AC005307.3, DDX12P, PIK3R4, CLPB, ESCO2, MAGOHB, ZNF235, KNTC1, PTCD3, DNAAF2, RP11-813P10.2, RAD54B, SENP1,
MECR, EXOC6B, MMP27, ADAMTS6, PAAF1, ZFP64, SPC24, AC145212.1, FIRRM, SOCS5P5, TSLIG1, ULBP1, ATP6V1G2, RCC1, CCDC77, LSM11, CEP57L1, HJURP, TAF13, PANO1, KCNQ5, MSH6, PSMD1, SMARCAD1, TEKT4P2,
APPBP2, GEMIN5, MYPN, HAPLN2, PABPC1L2A, ZFR, MSH2, DIRC1, CIP2A, UTP14A, HARS1, CEP128, ZYG11A, VAX2, ZNF599, WDHD1, TXN, RP11-1021N1.1, SACS, H4C5, PTCD2, FRRS1, UBE2L5, PSRC1, WDR70,
WDR62, FAM161A, CDKL3, USP39, RP11-744D14.1, ACTR3B, USP46, SMYD4, AURKB, WRN, AFG1L, ZNF300, H4C3, HROB, SHQ1, ZNF451, CGAS, FANCA, OR8B9P, TRIM32, IGHMBP2, HLTF, SLC4A7, HTR7P1, MORN1,
ZRANB3, SURF6, TMEM239, API5P1, PITX3, PCDHGB3, IQGAP3, ERCC6L, FIGN, GPHN, AJM1, USP45, TPI1P2, OR1K1, STIL, AC006486.9, RTEL1, POLR1A, DBT, WDR76, HNRNPC, RPS6KC1, H2AC11, ZNF749, PCDHGB1
